Vitamin D Activates Transcription
Homo sapiens, Enrichr library Elsevier Pathway Collection

Set type: genes taking part in a curated pathway
Resource: http://www.transgene.ru/disease-pathways/

Genes (9):
SNW1, CREBBP, SPP1, MED1, PBRM1, CDKN1A, CYP24A1, VDR, GTF2B
